DUXAP9 (double homeobox A pseudogene 9)
Homo sapiens, LncTarD

Positively regulated targets (7):
- Cyclin D1: Osteosarcoma, cell proliferation(+);cell invasion(+);cell migration(+); PMID 30226542
- IGF2BP2 (insulin like growth factor 2 mRNA binding protein 2): Renal cancer, DNA methylation, cell proliferation(+);cell motility(+); PMID 34168980
- MMP9 (matrix metallopeptidase 9): Gastric cancer, ceRNA(miR-122), cancer progression(+); PMID 29091895
- MSI2 (musashi RNA binding protein 2): Thyroid cancer, ceRNA(miR-143-3p), cancer progression(+);cell migration(+);cell invasion(+);cell proliferation(+);apoptosis process(-);AKT/STAT3 signaling pathway(+); PMID 31693087
- MUC1 (mucin 1, cell surface associated): Colorectal cancer, PI3K/AKT signaling pathway(+);cancer progression(+); PMID 30547804
- MYCN (MYCN proto-oncogene, bHLH transcription factor): Cholangiocarcinoma, ceRNA(miR-5095), cell growth(+);cancer progression(+); PMID 29620172
- TJP1 (tight junction protein 1): Colorectal cancer, ceRNA(miR-145), cell invasion(-);cell migration(-);WNT/beta-catenin signaling pathway(-); PMID 27035092

Negatively regulated targets (5):
- miR-29c-3p: Ovarian cancer, tumor malignant transformation(+);cell proliferation(+);cell invasion(+);cell migration(+);epithelial to mesenchymal transition(-); PMID 32192508
- VIM (vimentin): Colorectal cancer, ceRNA(miR-145), cell invasion(-);cell migration(-);WNT/beta-catenin signaling pathway(-); PMID 27035092
- miR-26a: Colorectal cancer, sponge, PI3K/AKT signaling pathway(+);cancer progression(+); PMID 30547804
- SNAI1 (snail family transcriptional repressor 1): Colorectal cancer, ceRNA(miR-145), cell invasion(-);cell migration(-);WNT/beta-catenin signaling pathway(-); PMID 27035092
- MIR760 (microRNA 760): Hepatocellular carcinoma, sponge, cell proliferation(+);cell invasion(+); PMID 31799652

Targets reported both ways (1):
- TWIST1 (twist family bHLH transcription factor 1): Non-small cell lung cancer, ceRNA(miR-598), tumorigenesis(+); Colorectal cancer, ceRNA(miR-145), cell invasion(-);cell migration(-);WNT/beta-catenin signaling pathway(-); PMID 30240003, 27035092
